# biliary cyst

Organism: Mus musculus
Source: Mouse Genome Informatics, Mammalian Phenotype annotations of single-gene genotypes

presence of one or more abnormal fluid-filled sacs within the bile ducts

Genes whose perturbation gives this phenotype (11):
- Actn4 (actinin alpha 4): Actn4<tm1a(EUCOMM)Wtsi>/Actn4<tm1a(EUCOMM)Wtsi>
- Akt1 (Akt serine/threonine kinase 1): Akt1<tm1.1Mjl>/Akt1<+> PMID:31194862
- Auts2 (autism susceptibility candidate 2): Auts2<em1(IMPC)Wtsi>/Auts2<em1(IMPC)Wtsi>
- Bicc1 (BicC family RNA binding protein 1): Bicc1<tm1Emdr>/Bicc1<tm1Emdr> PMID:20215348
- Capza2 (capping actin protein of muscle Z-line subunit alpha 2): Capza2<tm1b(KOMP)Wtsi>/Capza2<tm1b(KOMP)Wtsi>
- Cys1 (cystin 1): Cys1<cpk>/Cys1<cpk> PMID:8800407; Cys1<cpk>/Cys1<cpk> PMID:11004214
- Gas2l2 (growth arrest-specific 2 like 2): Gas2l2<tm1a(KOMP)Wtsi>/Gas2l2<tm1a(KOMP)Wtsi>
- Onecut1 (one cut domain, family member 1): Onecut1<tm1Flem>/Onecut1<tm1Flem> PMID:16103213
- Pkd1 (polycystin 1, transient receptor potential channel interacting): Pkd1<tm1Djmp>/Pkd1<tm1Djmp> PMID:15496422
- Pkhd1 (polycystic kidney and hepatic disease 1): Pkhd1<tm1.1Ggg>/Pkhd1<tm1.1Ggg> PMID:17575307; Pkhd1<tm1Som>/Pkhd1<tm1Som> PMID:18202188; Pkhd1<em1Mrug>/Pkhd1<+> PMID:30600684; 1 more
- Syt1 (synaptotagmin I): Syt1<tm1a(EUCOMM)Wtsi>/Syt1<tm1a(EUCOMM)Wtsi>

Identifier: MP:0003266
Synonyms: biliary cysts; choledochal cyst; choledochal cysts; choledochocele; choledochoceles; common bile duct cyst
Parent terms: is a abnormal bile duct morphology; is a abnormal cyst
